gga-miR-1556
Gallus gallus, miRDB v6.0

Method: targets predicted by MirTarget, scored from 50 to 100; a score above 80 is most likely real

Predicted targets, score 80 to 90 (47):
- BRD1 (bromodomain containing 1)
- SCN1A (sodium voltage-gated channel alpha subunit 1)
- OMA1 (OMA1 zinc metallopeptidase)
- UBE2Z (ubiquitin conjugating enzyme E2 Z)
- WASF1 (WAS protein family member 1)
- KCNQ2 (potassium voltage-gated channel subfamily Q member 2)
- VRK3 (vaccinia related kinase 3)
- PRICKLE4 (prickle planar cell polarity protein 4)
- CSNK2A1 (casein kinase 2 alpha 1)
- RFLNA (refilin A)
- HNRNPU (heterogeneous nuclear ribonucleoprotein U)
- TDP1 (tyrosyl-DNA phosphodiesterase 1)
- C2CD2 (C2 calcium dependent domain containing 2)
- GRAMD1B (GRAM domain containing 1B)
- SLC25A25 (solute carrier family 25 member 25)
- ABR (ABR activator of RhoGEF and GTPase)
- UBR1 (ubiquitin protein ligase E3 component n-recognin 1)
- MED13 (mediator complex subunit 13)
- AREL1 (apoptosis resistant E3 ubiquitin protein ligase 1)
- KBTBD11 (kelch repeat and BTB domain containing 11)
- ST8SIA2 (ST8 alpha-N-acetyl-neuraminide alpha-2,8-sialyltransferase 2)
- CFH (complement factor H)
- CTTNBP2NL (CTTNBP2 N-terminal like)
- TBC1D14 (TBC1 domain family member 14)
- MMP17 (matrix metallopeptidase 17)
- ADORA1 (adenosine A1 receptor)
- C1QTNF9B (C1q and TNF related 9B)
- UBE2R2L (ubiquitin conjugating enzyme E2 R2)
- HAUS3 (HAUS augmin-like complex, subunit 3)
- CTNNB1 (catenin beta 1)
- CHCHD6 (coiled-coil-helix-coiled-coil-helix domain containing 6)
- EML5 (EMAP like 5)
- FZD6 (frizzled class receptor 6)
- PSD3 (pleckstrin and Sec7 domain containing 3)
- RAB19 (RAB19, member RAS oncogene family)
- SEC14L5 (SEC14 like lipid binding 5)
- SLC39A13 (solute carrier family 39 member 13)
- NFE2L1 (nuclear factor, erythroid 2 like 1)
- XKR6 (XK related 6)
- ZNF831 (zinc finger protein 831)
- RFLNB (refilin B)
- PPP2R2B (protein phosphatase 2 regulatory subunit Bbeta)
- TXNRD1 (thioredoxin reductase 1)
- DDX3X (DEAD-box helicase 3X)
- TNFRSF1A (TNF receptor superfamily member 1A)
- CPEB1 (cytoplasmic polyadenylation element binding protein 1)
- ATP2B1 (ATPase plasma membrane Ca2+ transporting 1)

Predicted targets, score 90 to 100 (14):
- RASSF6 (Ras association domain family member 6)
- PCF11 (PCF11 cleavage and polyadenylation factor subunit)
- AMMECR1L (AMMECR1 like)
- CD99 (CD99 molecule (D blood group))
- TMEM184A (transmembrane protein 184A)
- SOX5 (SRY-box 5)
- LOC101749502 (ovoinhibitor-like)
- ZNF608 (zinc finger protein 608)
- CLASP2 (cytoplasmic linker associated protein 2)
- AGFG1 (ArfGAP with FG repeats 1)
- POFUT2 (protein O-fucosyltransferase 2)
- SLITRK4 (SLIT and NTRK like family member 4)
- YWHAE (tyrosine 3-monooxygenase/tryptophan 5-monooxygenase activation protein epsilon)
- PIM3 (pim-3 oncogene)

Transcript models since retired from RefSeq, score 80 or more (31):
XM_001235260, XM_004941619, XM_004941621, XM_004943633, XM_004949695, XM_015275474, XM_015276104, XM_015276398, XM_015281061, XM_015286513, XM_015287683, XM_015289737, XM_015290743, XM_015291181, XM_015292118, XM_015292907, XM_015292908, XM_015292909, XM_015292910, XM_015292911, XM_015292912, XM_015292913, XM_015292914, XM_015292915, XM_015292916,
XM_015292917, XM_015292918, XM_015292919, XM_015294724, XM_015296545, XM_015296546
